Gene list: Lapatinib
Species: Homo sapiens
Database: Enrichr library MAGMA Drugs and Diseases
Set type: genes mapped to variants associated with a trait
Resource: https://github.com/nybell/drugsets/tree/main/DATA/GENESETS

Genes (28):
- NF2 (NF2, moesin-ezrin-radixin like (MERLIN) tumor suppressor)
- FGFR2 (fibroblast growth factor receptor 2)
- EEF2K (eukaryotic elongation factor 2 kinase)
- ERBB4 (erb-b2 receptor tyrosine kinase 4)
- PIK3CA (phosphatidylinositol-4,5-bisphosphate 3-kinase catalytic subunit alpha)
- HLA-DQA1 (major histocompatibility complex, class II, DQ alpha 1)
- HLA-DRB1 (major histocompatibility complex, class II, DR beta 1)
- ABCB11 (ATP binding cassette subfamily B member 11)
- CYP3A5 (cytochrome P450 family 3 subfamily A member 5)
- CCND1 (cyclin D1)
- ERBB2 (erb-b2 receptor tyrosine kinase 2)
- BRAF (B-Raf proto-oncogene, serine/threonine kinase)
- NRG1 (neuregulin 1)
- YES1 (YES proto-oncogene 1, Src family tyrosine kinase)
- EGFR (epidermal growth factor receptor)
- MET (MET proto-oncogene, receptor tyrosine kinase)
- AURKB (aurora kinase B)
- SRC (SRC proto-oncogene, non-receptor tyrosine kinase)
- PGR (progesterone receptor)
- BIRC5 (baculoviral IAP repeat containing 5)
- CDH1 (cadherin 1)
- RET (ret proto-oncogene)
- ESR2 (estrogen receptor 2)
- CYP3A4 (cytochrome P450 family 3 subfamily A member 4)
- ESR1 (estrogen receptor 1)
- ERBB3 (erb-b2 receptor tyrosine kinase 3)
- KRAS (KRas proto-oncogene, GTPase)
- CDKN1B (cyclin dependent kinase inhibitor 1B)
